PHB2
Homo sapiens, miEAA, miRTarBase mature

microRNAs (130):
hsa-miR-106b-3p, hsa-miR-10a-5p, hsa-miR-1183, hsa-miR-1249-5p, hsa-miR-1275, hsa-miR-1296-3p, hsa-miR-1321, hsa-miR-141-3p, hsa-miR-149-3p, hsa-miR-181b-2-3p, hsa-miR-181b-3p, hsa-miR-193b-3p, hsa-miR-193b-5p, hsa-miR-200a-3p, hsa-miR-2276-5p, hsa-miR-2355-5p, hsa-miR-25-3p, hsa-miR-30a-5p, hsa-miR-3120-5p, hsa-miR-3126-5p, hsa-miR-3170, hsa-miR-34b-3p, hsa-miR-361-3p, hsa-miR-3667-3p, hsa-miR-3679-3p,
hsa-miR-378j, hsa-miR-412-3p, hsa-miR-4251, hsa-miR-4256, hsa-miR-4270, hsa-miR-432-3p, hsa-miR-4323, hsa-miR-4420, hsa-miR-4433a-3p, hsa-miR-4433b-3p, hsa-miR-4441, hsa-miR-4481, hsa-miR-4496, hsa-miR-4510, hsa-miR-4525, hsa-miR-4659a-3p, hsa-miR-4659b-3p, hsa-miR-4665-5p, hsa-miR-4723-5p, hsa-miR-4728-5p, hsa-miR-4738-3p, hsa-miR-4739, hsa-miR-4745-5p, hsa-miR-4750-3p, hsa-miR-4756-5p,
hsa-miR-4768-3p, hsa-miR-4782-5p, hsa-miR-5010-5p, hsa-miR-5089-5p, hsa-miR-518c-5p, hsa-miR-521, hsa-miR-539-5p, hsa-miR-548a-5p, hsa-miR-548ab, hsa-miR-548ad-5p, hsa-miR-548ae-3p, hsa-miR-548ae-5p, hsa-miR-548ah-3p, hsa-miR-548aj-3p, hsa-miR-548ak, hsa-miR-548am-3p, hsa-miR-548am-5p, hsa-miR-548ap-5p, hsa-miR-548aq-3p, hsa-miR-548aq-5p, hsa-miR-548ar-5p, hsa-miR-548as-5p, hsa-miR-548au-5p, hsa-miR-548ay-5p, hsa-miR-548b-5p,
hsa-miR-548bb-5p, hsa-miR-548c-5p, hsa-miR-548d-5p, hsa-miR-548h-5p, hsa-miR-548i, hsa-miR-548j-3p, hsa-miR-548j-5p, hsa-miR-548o-5p, hsa-miR-548w, hsa-miR-548x-3p, hsa-miR-548y, hsa-miR-559, hsa-miR-5698, hsa-miR-5706, hsa-miR-6085, hsa-miR-6127, hsa-miR-6129, hsa-miR-6130, hsa-miR-6133, hsa-miR-619-5p, hsa-miR-625-5p, hsa-miR-626, hsa-miR-6506-5p, hsa-miR-6734-3p, hsa-miR-6742-5p,
hsa-miR-6750-5p, hsa-miR-6754-3p, hsa-miR-6754-5p, hsa-miR-6759-3p, hsa-miR-6760-3p, hsa-miR-6768-5p, hsa-miR-6785-5p, hsa-miR-6793-3p, hsa-miR-6797-5p, hsa-miR-6802-3p, hsa-miR-6813-5p, hsa-miR-6822-5p, hsa-miR-6834-5p, hsa-miR-6839-5p, hsa-miR-6846-3p, hsa-miR-6855-5p, hsa-miR-6856-3p, hsa-miR-6859-3p, hsa-miR-6870-5p, hsa-miR-6875-3p, hsa-miR-6875-5p, hsa-miR-6876-3p, hsa-miR-6883-5p, hsa-miR-7106-5p, hsa-miR-7111-5p,
hsa-miR-765, hsa-miR-766-5p, hsa-miR-7845-5p, hsa-miR-8065, hsa-miR-921
